# T56-Vastus-Lateralis Male 1W

Organism: Rattus norvegicus
Source: Enrichr library MoTrPAC 2023
Set type: genes responding to endurance training in rat tissues
Resource: https://motrpac-data.org/

Down-regulated or lower (7):
- AABR07015055.1
- AABR07015066.1
- AABR07015078.1
- AABR07015080.2
- AABR07063424.1
- Cilp (cartilage intermediate layer protein)
- Mfap4 (microfibril associated protein 4)
